SZ in caudal cingulate cortex
Homo sapiens, Harmonizome dataset Allen Brain Atlas Prenatal Human Brain Tissue Gene Expression Profiles

Set type: tissue
Association: gene-tissue associations by differential expression of gene across tissues
Measurement: gene expression by microarray

High expression (765):
IVD, SLC1A2, CTPS2, EPN1, LOC100129831, TRIM43, FCGBP, PCDHB5, GRTP1, SGCB, HEG1, HIF1AN, FABP5P3, FAAH2, CINP, PRSS33, BRAP, GLIDR, SLC35F1, PLD2, PSMA8, HNRNPA1, CGAS, KCTD6, HNRNPA1P12,
KBTBD2, RNF114, NOAZFP, INSM1, SPRR2A, HNRNPA1P33, FSCN1, FZD3, HYCC1, FABP5, SLC49A4, PRKY, HJURP, ABCB11, WDFY2, LPCAT3, LEPROTL1, HNRNPD, ZGRF1, OR6K3, NDP, LOC646517, HSPA2, FGFRL1, LRP8,
NPM1P39, ST13P18, PHLDA1, CCT8, HNRNPA1P35, PTX3, SPCS2, MIRLET7BHG, SACK1D, FAM53B, CNEP1R1, FAS, SFXN1, TRIP10, PCBP2, GINS4, SRSF9, GNPDA1, COG2, RPA1, MTMR12, ST13P4, PRELID3B, DPY19L1, SERPINA4,
HNRNPA1P60, B3GAT2, ALYREF, LOC81691, SAAL1, SPG21, CPSF3, TRIP13, ZNF670, RBPJP6, DDX60L, U2AF1, CTBP2P5, H2AZ2, EZR, PCDHB2, PPP2R2B, LRRC58, CBR4, C1orf174, HNRNPF, PRKX, CDK5RAP2, LOC157562, SDCBP,
POLG, TP53BP2, CTBP2P4, NHLH1, TMEM170A, XPOT, TNC, RACK1, NEIL3, BCCIP, TFDP1, CDV3, PCDHGB1, ZNF257, PPP1R17, LOC100132831, AURKA, FRMD4A, PLCB3, MAPKAPK3, RAN, THSD1, NPM1, FOXN4, NEK2,
RNF20, POFUT1, DDAH2, LCT, RPL31P11, SLCO1C1, LTBP3, DECR1, OR52N4, TRIR, MXD3, GADD45A, ST13, OSBPL7, LOC401777, TRMO, SEMA4D, CDK5RAP3, IGFBPL1, ZNF695, LOC100132356, HADHB, SKA2, CCNA2, FAHD2B,
HDAC8, ST13P2, FBXO21, ST13P1, EOMES, SENP8, NEUROG2, MOCS1, PNN, OARD1, RBM7, ZNF559, RPL3P2, GTF3C6, HMGN1, GPX3, BTF3, LEMD1, GCC1, FLJ44635, FOLH1, PRC1, MSL2, LOC441722, NKAIN3,
RHBDD1, ATP6V0E1, FAHD2A, RNA28S5, TBC1D1, MAPRE1, CENPH, LYAR, BORA, DHX35, EEF1A1P12, HGF, AHCTF1, SGO1, ADH5, TRIM9, BRD7P3, MFAP4, IMPDH2, PITPNC1, UHRF1, SEL1L3, HADHA, ORC6, IZUMO2,
TVP23C, IDI2, RALGAPA2, CTBP2, HAPLN3, SLC25A30, MARCHF5, PARP1, ZHX3, PALB2, ACAA2, HMGN3, SRGAP3, ELAVL1, CCNB1, PAAF1, USP28, ROBO2, PAG1, SUPT16H, ERI2, NRP1, ASF1A, C8orf76, EPHB2,
UNG, VANGL2, MYO6, ZNF75A, LOC644563, HBP1, ESD, CCND2, LMAN2L, BUB3, LOC90246, NSUN3, CKAP2, DENND5A, FAM225B, SORBS1, TOR1AIP1, LSM14A, NSRP1, STAG1, ABHD16A, FAM171B, FOXO3, UBE3B, GTF2IRD2P1,
AIF1L, HNRNPH1, TKTL1, ZRANB1, ISY1, STON1-GTF2A1L, CENPA, ARF6, POGLUT1, METTL14, C5orf34, HNRNPA2B1, IER5, SRP9, ZBTB20-AS1, GSTM2P1, SLC4A8, PHKB, SERINC2, FIGNL1, RBPJ, ZC3H8, MINPP1, CHMP1B, EXT2,
NEUROG1, NEMP1, ZNF443, DDX3X, DHFR2, LINC00474, JUND, GPATCH3, TIFA, AK3, RLBP1, CYP7B1, SMIM7, RHOA, MEPCE, RAB7B, ZNF207, CTNND1, MYBL2, TRIM21, AZIN1, SKA3, LOC254028, HAUS8, MYO9B,
SDC4, URB2, WASHC2C, ICOS, CCDC93, TMLHE, POLR2D, CDK1, SLC9A3-OT1, ZNF669, G3BP1, TP53INP1, PDE9A, AURKB, HYMAI, INTS14, ELOVL2, FAM53A, TMEM217, PAFAH1B1, HNRNPA3, SLC30A6, MRPL51, RCC1L, HMGN2P46,
RUMY4, LIG1, ZNF253, FOLH1B, TPX2, PTPN12, GUCD1, IST1, SAP30L, PLAGL1, AASS, SMURF2, SLC22A5, FANCI, GRAMD1C, ERLIN1, CANT1, TUBGCP3, HNRNPA1L2, APEX1, DIO2, CIRBP, CLP1, UNC5D, LOC440181,
SMC3, LINC01560, KIFBP, NSMCE1, PTPRZ1, APIP, ANKHD1, GOLIM4, LOC643441, BUB1, SPATA22, RBMS2, CDKAL1, RAD51, SPATA1, DSN1, KANSL3, GINS2, NFATC3, BRD1, WIPF3, SKA1, MTARC1, ZNF230, RRM2,
CDC20, RPS20, PCNA, DPF2, YIPF4, ORC1, CCNB2, TTLL4, TFAP2C, FAM47A, MACROH2A1, PLP2, NELFCD, OPHN1, SENP2, NXPE3, SOX3, PKMYT1, GTSE1, DNAJC13, OR2A20P, RPS3, PCDHGB7, TMEM128, LMNB1,
FGFR2, RACGAP1, ITGAV, RMI2, MAD2L1, ALDH18A1, METTL18, TPT1P8, FBXO5, CZIB, TMEM87B, NCAPH, BLOC1S5, SRSF10, NACA2, EIF2B1, EIF3G, RFC4, DBF4, ALG1L1P, BMPR1A, IQGAP3, DAPK2, LAMP2, HNRNPDL,
MNX1, PRDM10-DT, HNRNPA3P1, DENND4C, KRABD1, CENPF, SNHG5, BTF3P11, USH1C, CNKSR3, MCL1, RAD54L, MED6, ZCCHC9, ZNF184, GAR1, CHRNA5, CDKN3, LOC727803, CHCHD3, STIL, DHX32, MELK, HCCS, ADGRF4,
ACSM3, BRCA2, CLLU1, RSBN1, THOC6, B3GNT8, NRM, KPNA2, RHPN1-AS1, CENPU, LSM2, RGL2, ARK2N, TFDP2, DCAF13, ELAPOR1, TTK, KNTC1, MIR17HG, NASP, NEUROD4, SYNCRIP, ZWINT, MALT1, ZNF140,
PCNP, THOC2, TGIF2, CDC6, SCAMP2, SPAG5, BRD7, ARL6IP6, SYNRG, THAP12, COL4A6, SCML2, XRCC2, TOP2A, LYN, SMC4, ALG8, MYRFL, TYMS, H2AZ1, NIPSNAP2, ZNRF3, UBE2CP4, RCC2, NOTCH2NLA,
ATAD2, PSME1, RAD51AP1, MCM3, MKLN1, CDCA8, DBR1, B4GALT4, HMGB3P27, MSI1, NUDT1, PARPBP, FBLN1, PPIH, TBX1, LTBP1, UBXN2A, SLC35F5, IL21, KIF23, SHMT2, STON1, POLE2, SLC25A53, MRPL50,
CDON, RYK, RBM10, PLXNA2, SLC13A3, TMCO4, LOC100288788, FLNB, P2RY10, FYCO1, UNC50, AP3M1, IGSF9, CLTRN, PCMTD2, MCM7, TMEM132B, CHEK1, PIK3C2A, CCER2, UBE2C, DCPS, KRT7, ECT2, RBMX,
TOP1MT, SEMA7A, IMPA2, EPG5, MAT2B, MTFR1, ATP6V1G3, SNX33, E2F2, AKT2, NCAPD2, CENPM, LOC389842, PRR11, CDT1, ANGEL1, PPP4R2, PRIMPOL, HAUS6, PXDNL, ZNF225, DARS2, BCOR, FOXN3, TXNDC16,
CDKN2C, OR2G6, BTG3, MANSC1, NUP37, PSEN1, LINC02915, KMO, ODC1, BUD13, DDX60, NR2C2, ANGPTL1, LTA4H, HMGB3P1, EZH2, ISCU, SOAT1, ZNF525, RRP8, GPC4, GOSR1, EIF3F, TATDN1, PFKFB3,
C1orf226, PRDX1, VHRT, ACTMAP, TPT1P9, KIFC1, ABL1, PHTF1, UBR7, LOC100147773, DUSP16, PLK1, NDC80, CENPI, TCF3, DRG2, KIF2C, STAM, GPR137B, DCUN1D5, ATF6, MBTPS1, LOC286359, DUSP11, PKNOX1,
TPT1P4, SPC24, E2F5, GCN1, SALL3, SYNE2, SNRPE, CHD1L, SNRNP40, PTTG2, RASGEF1B, CDK2AP1, SERPING1, C1RL, DHFR, GMCL1, TCP1P3, ALDH9A1, PLIN2, GOLGA7, BIRC5, LOC100129492, RPP14, E2F3, DHTKD1,
DTL, GRK2, DHRSX, ZNF37A, EPHB4, PTTG1, OIP5, CCNL1, SLC25A5, CENPE, PRR15, CLK2, NAE1, TGIF1, DCAF7, ZNF577, ROM1, ARHGEF39, CDYL, PCLAF, SLC2A10, TICRR, EFNB2, HMBOX1, ETFA,
PACSIN3, PSRC1, MIR99AHG, PTPRG, RTF2, TMA16, AKT1S1, H2AX, NUDCD2, DIPK1C, ADSL, CTNNA1, GTF2I, CLNS1A, KDM7A, ZNF280C, BBS2, OAF, HNRNPH3, EXOSC3, HDLBP, PRKCQ-AS1, FOXM1, RNASEH2A, DIABLO,
ZBED5, TGM1, TRIM59, PSAT1, MYO10, CDK2, TLCD5, BCDIN3D, CNGA3, ANGEL2, NIP7, CKS1B, FANCC, DHX9, LRR1, DLGAP5, AGA, MRPS30, DDX31, KLF17P1, PBK, PDE6B, LDHB, PLAC1, RAB21,
SLC16A1, ASB1, HMGB3P6, CNOT8, CA14, MGC70870, CCNE2, PPIF, ANKS6, DMRTA1, RICTOR, CREB3L4, LOC442113, CDK4, SGO2, GNPDA2, BAZ1A, MCM6, CSTF1, BTN2A3P, MFAP1, PSMB8, TK1, MGC16275, ZNF438,
TLCD3A, BRCA1, SORBS2, KBTBD12, PHF19, PPFIBP2, ING1, PAX6, FAM221A, CNMD, HAT1, ADK, RBMX2, KIF11, MIR924HG

Low expression (504):
SLC22A4 ESRRG TMC7 TENM3 NABP1 DGKI DIRAS3 ARHGEF33 AMIGO2 BMAL2 GRM1 RAPH1 CYP4X1 MIF PRSS3 PTPA SLC41A2 C11orf87 MEF2A SCN9A ABHD17AP3 AJAP1 LOC644662 FBXW7 TNFAIP2
FAM133A ZNF503 KLHL41 FBXL17 ADAMTS2 ATP5MF DUSP7 EGFL7 ABHD17A STAT4 NOP10 ADGRL3 DRC11 TSPAN2 EFNA5 KLHDC1 TRIM7 LOC400553 HLA-DRB4 CPNE4 ARLN TSC22D3 ATP4A MTHFD1L COX6A1
KLHL36 CREG2 ZDHHC11 LRRN3 CELF4 SLC10A5 CXCL1 UQCRQ BCAT1 LOC151174 RET CPNE8 RARB DBIL5P TPGS1 COX18 LRFN5 ZNF789 ERICH3 VLDLR-AS1 MCF2 SLIT1 AK8 PFDN1 KIFC3
VPS9D1 SPIN2A PRICKLE2 KCNA3 RASGEF1C TPRG1L DGKE SOCS3 SLC29A1 KRT18P55 RPS6KA2 PEAR1 CCDC85B BRICD5 BMP2 RAPGEF5 CYB561 LY6H SPIN2B ARHGAP27P1 SLC25A5-AS1 LINC03042 MAP9 NPY2R LINC00304
GREM2 BECN1 KCNS1 LOC145837 TMEM125 AGFG1 MEFV MAL2 TMED8 STXBP5 SNTG2 RUBCN KIF17 ANKRD54 YAF2 LOC389834 SUSD5 MEG3 USP51 ADAM19 WTIP SNPH CHMP1A KCNJ16 PCDH1
SLC27A3 SDS ANKRD30BP2 UQCR11 POLR2F CADM1 PRSS3P2 LOC613038 EPB41L4B RGS6 GAN UQCR10 FSIP1 PPM1M TRH FBXO6 SLC34A3 HLA-DRB3 LAMB3 CDKL2 N4BP3 USP35 TUSC2 LHFPL6 GRIA4
RWDD3 SQSTM1 POLR3G LOC100289143 HLA-DRB5 HAR1A NRG3 IFFO2 RRAD IL1RAP SH3GLB1 RHBDD3 GUCY1A1 SUB1 FRAS1 PYY2 TSPAN4 RPP25 PTK2B THSD7B STK16 NECTIN3 FAM229B SELENOM RIC3
PER1 TRIM64EP GALNT1 ATRNL1 TRIM71 DPY19L2P3 LOC644189 ADCY8 LOC100133920 CSMD1 FGD3 ST3GAL2 CFD GJD3 CCDC32 CNTN4 NDUFB8 SYN3 SVOPL TRPM2 ATP2B1 TTLL11 PARP8 PKNOX2 SPRYD7
CCBE1 CHMP4C DYNLT2B BTBD8 NUPR2 BOLA3 GUCY1B1 TMEM200A CPLANE1 ARHGEF28 LINC00515 FBXL15 BRINP1 DOK3 LRRC73 NAP1L6P NCR3 LOC400684 LINC01106 COX7B GFRA2 ABHD17AP4 NDUFB1 MRNIP CX3CL1
ZC3H12B SYNJ2 KRT28 BIN1 CAMK2A SGIP1 MTFP1 DRAP1 TCEAL1 DNAJB14 GRK5 RPS19BP1 LOC100287525 MNT NAPSA C6orf58 ABCA5 ARF5 TRPV1 SH2D2A CHCHD10 CDK14 GUCY1A2 SPATA2 FAM169A
SMTNL2 NPR1 ABITRAM CHRNA7 VSTM2L KIF25 AGPS GPR61 MDGA2 NBL1 ABHD12B GLIPR1L2 SV2A LRRC8B RELB ENTPD7 MRTFB STAG3L4 ATP5MC3 RUNX1T1 KIF9 ASB2 WDR44 HLA-DRB1 RSPH9
FGF7P6 ZNF271P DUSP3 PCDH9 DES LILRA4 AP3M2 LIMK1 FERRY3 KCNC4 NUDT2 C2CD4C NKAPL FCHO1 SCRN3 IL10RA CCDC85A CALML3 ICAM5 ZNF735 TMEM114 PRKAA2 PNMT GJC2 ATP5MK
ST3GAL5 LOC729973 OLFM3 SDHAF4 INPP5J RPS6KA6 PPM1J SLITRK1 SLC25A45 ANKRD30BL CELF6 TXN NPFF NAV3 RIMBP3 UBE2A TMEM208 FLT3 EFCC1 CD5L NKD2 ATP5IF1 SLC35C1 ENTREP2 TAX1BP1
PACSIN1 NMRK1 LOC653513 SCN4B RFPL3 PACS1 ARPC3 OSTM1 RHOF TLN2 ENTREP3 XKR4 PCSK2 UQCC5 ATP2B3 AMPD2 SYBU LDHAL6A MAMLD1 SLC27A4 CCN3 SPIRE2 KCNQ5 MBLAC2 LINC01140
OPRL1 TRAPPC2L AGTPBP1 SUN5 AK5 NCOA7 KCTD12 ZNF473CR SLC2A11 PIAS2 RIPPLY3 HSPA12A DYDC2 SSUH2 PIGL SULT1A2 GABBR1 GNAZ GUSBP5 TPK1 CELF5 CCNQ DGKZ SLC9B2 ZNF354B
UGCG SLC29A3 CSMD3 MYRIP CHMP2B SCO2 DGCR5 RAB3C ATP5MC1 STK32A KIF5A RUSC1 EVL BRI3BP AP2S1 HMGXB3 ACY3 MSMP ZMYND11 NAGLU GPHN GPRASP2 UQCC6 DUSP5 SYNPR
TGM7 SMIM29 RSPO2 PPP1R37 PCED1B C1orf52 ARPC2 CNTNAP1 VWC2 GSPT2 MAP1LC3B KCNIP1 ATG5 TRUB1 CDKN1C NWD2 DYSF NSF MYO5A MTSS1 C6orf141 CUEDC1 TIRAP ZFP69 PRRT4
STRA13 SPATS2L PLK2 RAB3A CPLX2 KLHDC10 WNT7A CDK20 ARMH1 MICALL1 CAMK1 PLA2G4C CNTNAP4 S1PR2 ZNF662 PLEKHA6 TCERG1L PAK1IP1 TIMM17B DUSP23 ZNF470 ANKRD18A EDEM3 KRT18 NCEH1
EPHA8 MRPS24 EFNB3 KRT18P65 ADARB1 SNHG11 ADAP1 CEP19 STEAP2 PTBP3 CAMK1G SLC27A2 SLC22A15 RFLNB RNF126 FGF12 NME9 SYNPO2 LGI4 UFSP1 SUPT5H ACP5 TRPC4 AP4S1 ABHD8
MTMR2 FAAH CFAP36 BOD1L1 HSDL2-AS1 GPR68 TMEM171 RAP1GDS1 CERT1 LRP1B ANKRD12 EVPLL PTPRN LGALSL TLDC2 UBLCP1 AARSD1 BBS12 PITPNM1 SVOP MGAT4A ROPN1L NAALAD2 ANKRD45 ELP1
CALY KIRREL3 ADAMDEC1 NEFL
